# EN1 (engrailed homeobox 1)

Organism: Homo sapiens
Source: ChEA3 tissue library, endocrine glands
Content: genes co-expressed with the factor in samples of this tissue

Co-expressed genes (300):
IGHV3-75, SBK2, GJA8, DPPA3P1, PRAMENP, ZDHHC20P1, RP11-496I2.4, TUBA3GP, OR1N1, MED15P3, OR4C49P, RPL5P31, AC009947.5, RP13-539F13.2, DNM1P24, OR4F6, ACOD1, RP11-583F24.5, CTD-3187F8.7, RP11-142I2.1, PASD1, OR7H2P, RPL17P45, RP11-167N4.5, ARL5AP2,
HMGN2P16, RAC1P6, CYCSP53, GOT2P5, DNM1P50, AC011513.3, IGLVIV-64, AC090505.5, MTCO3P20, RP11-349A22.2, OR5BC1P, TMEM225, MMD2, CTD-2008P7.7, RP11-341B24.3, IGLV3-12, RPL26P3, SUMO2P2, KHDC1L, RP11-427G18.1, NEUROD6, MCHR1, OR6C66P, OR5M2P, CPNE6,
AC007204.3, AC066692.3, LCN1, EQTN, CTB-31N19.2, KRTAP5-3, AP000403.3, FUCA1P1, C18orf63, DNM1P32, LRRC74A, NFU1P1, AMYP1, CLUHP8, RP4-614C10.4, NHERF4, RP11-424E7.6, PRAMEF13, RP11-78E6.1, OR5H15, RP11-615I2.3, RP11-260A9.1, RP11-697E2.9, NBPF13P, OR10J1,
FAM170A, RPL7AP25, KRT18P45, OR13C1P, LCN8, ICE2P2, TRGV8, HNRNPA1P19, MED15P5, RP11-402P6.13, NKX6-3, RPS23P2, USP17L18, OR4A6P, OR51A1P, OR52Y1P, RP11-321E2.7, MTCO2P20, MIPEPP2, AC144838.2, IRX4, CYP26C1, RP5-1119A7.11, IGLV4-3, OR7E110P,
RP11-430K21.2, RPS26P43, SYCE3, RP11-640M9.4, OR7E8P, RP11-515C16.1, IGKV1OR2-1, RP11-321E2.9, IGKV1OR9-2, RP11-536C10.20, RP11-321E2.8, HNRNPKP1, HNRNPA1P60, USP17L3, ARL6IP1P1, OR1H1P, NPM1P11, POU4F2, GUCA1A, IGKV1D-33, RP11-545G3.2, CH17-164J11.1, RP11-14J16.1, AC064853.3, NOBOX,
RP11-810P12.1, AC073135.4, FAM86LP, PRAMEF14, BTNL3, FADS2B, IL17REL, GPR179, OR10J3, DMRTC1, KHSRPP1, B3GAT3P1, RP11-479F13.1, CTC-559E9.12, MARK2P9, RPL29P30, TBC1D3P3, GAPDHP47, MYO5BP1, ATP5MC1P8, RPL36AP45, ADAMTS8, WIZP1, USP17L1, C8A,
RP13-254B10.1, IGKV1OR10-1, RP11-119H12.3, AL121578.7, COX6CP16, SLC25A6P3, RP11-388M20.7, RP11-428J1.2, CTD-2266L18.1, C9orf50, CCL4L2, THAP12P4, OR13D3P, CCNB2P1, ALG1L13P, UBQLNL, HMGB3P21, IGLL1, CTB-167G5.3, RP11-686G8.1, FAM197Y7, KCNK16, AC004893.10, C5orf58, SPHKAP,
HNRNPA1P57, TREML3P, KRT17P5, IGLL3P, USP17L17, APOC4-APOC2, OR6C74, USP17L15, CCL25, RP11-551L14.7, CREB3L3, MRGPRX3, SCDP1, SLC4A1APP1, RP11-401E5.2, PMS2P6, TMEM132C, NEFHP1, DUX4L18, RP11-411B10.4, OR13D1, RP11-295P22.2, AANAT, NODAL, ZSWIM3,
OLIG3, GPRC5D, RP11-529J17.3, KRT73, SPDYE7P, RPL6P12, RP11-411B10.5, DPPA3P2, FNDC8, PROKR1, HLA-DRB6, RP11-1099M24.8, KLK8, AC130360.7, SPATA31F3, RXFP3, HPX, VSIG10L, ACR, RP11-490K7.4, RP11-153M7.1, DMRTA2, CLCN1, PHB1P20, PCDHGA4,
CHRNB2, UBE2L4, RP11-17M15.2, PPIAL4F, WBP1LP2, CT476828.20, DNAH8, CDC27P1, SAMM50P1, CH17-53B9.2, SRMP2, RP11-33A14.3, CPA1, GRK6P1, CPNE9, NR2E3, FAM166AP7, RP11-315D13.1, DUX4L26, KCNH1, FAM197Y8, HMGB3P20, USP41P, RP11-154P18.2, CA7,
RUFY4, AGXT2, CTAGE11P, SCN5A, PM20D1, KRTAP5-4, CIMIP5, ABC13-47488600E17.1, ELOCP31, SLC13A2, XXBAC-BPG111L9.8, KRTAP10-11, RP11-111F5.2, CCKBR, KRT17P7, TMEM187, CT476828.21, CT476828.5, RP11-536P16.5, RP11-402P6.12, CCDC74A, PRICKLE3, RPS5P7, PPIAP19, CNTN2,
KIF25, LLNLR-304A6.2, NBEAP3, ZNF812P, TECTB, RP11-62G11.1, FUT3, UNC119, PDZD9, GLYCTK, NUTM2F, NBPF17P, MICOS10P3, PSG10P, ZNF33BP1, DUX4L17, AF277315.13, DUSP13B, THAP10, HMGB1P46, SLC47A1P1, RP11-727A23.1, OVCH2, RP11-552F3.12, BRAFP1
